# hsa-miR-450a

Organism: Homo sapiens
Source: Harmonizome dataset TargetScan Predicted Conserved microRNA Targets
Set type: microRNA
Association: target gene-microRNA associations predicted using conserved miRNA seed sequences
Measurement: association by computational motif search

Genes (10):
DUSP10, LITAF, GNA13, KANSL1, MEIS1, MEIS2, AMD1, CREB1, IGLON5, ZNF385A

Link: http://www.targetscan.org/cgi-bin/targetscan/vert_70/targetscan.cgi?mirg=hsa-miR-450a
